Gene list: CXCL5
Species: Homo sapiens
Database: Harmonizome dataset DGIdb Drug Targets 2026
Description: chemokine (C-X-C motif) ligand 5. This gene encodes a protein that is a member of the CXC subfamily of chemokines. Chemokines, which recruit and activate leukocytes, are classified by function (inflammatory or homeostatic) or by structure. This protein is proposed to bind the G-protein coupled receptor chemokine (C-X-C motif) receptor 2 to recruit neutrophils, to promote angiogenesis and to remodel connective tissues. This protein is thought to play a role in cancer cell proliferation, migration, and invasion. [provided by RefSeq, May 2013] (NCBI Entrez Gene Database, 6374)
Link: https://dgidb.org/results?searchType=drug&searchTerms=CXCL5
Set type: drug
Association: protein-drug associations by data aggregation and curation
Measurement: association by data aggregation

Genes (1):
CXCR2
